Organism: Caenorhabditis elegans
Source: WormEnrichr library Human Diseases from WormBase 2018
Set type: genes linked to a human disease

Genes (14):
dpy-19, nhr-2, nhr-25, nhr-91, rbr-2, rps-4, sulp-2, sulp-3, sulp-4, sulp-5, sulp-6, sulp-7, sulp-8, taf-4

Set: azoospermia(DOID:14227)
